# cytokinesis

Organism: Homo sapiens
Source: Harmonizome dataset GO Biological Process Annotations 2015
Set type: biological process

The division of the cytoplasm and the plasma membrane of a cell and its separation into two daughter cells. (Gene Ontology, GO_0000910)

Genes (76):
- ACTR2 (actin related protein 2)
- ACTR3 (actin related protein 3)
- AHCTF1 (AT-hook containing transcription factor 1)
- ANK3 (ankyrin 3)
- ANLN (anillin, actin binding protein)
- APC (APC regulator of Wnt signaling pathway)
- ARHGEF11 (Rho guanine nucleotide exchange factor 11)
- ARL3 (ARF like GTPase 3)
- AURKC (aurora kinase C)
- BBS4 (Bardet-Biedl syndrome 4)
- BCL2L1 (BCL2 like 1)
- BECN1 (beclin 1)
- BIN3 (bridging integrator 3)
- BRCA2 (BRCA2 DNA repair associated)
- CCDC87 (coiled-coil domain containing 87)
- CECR2 (CECR2 histone acetyl-lysine reader)
- CEP55 (centrosomal protein 55)
- CFL1 (cofilin 1)
- CIT (citron rho-interacting serine/threonine kinase)
- CKAP2 (cytoskeleton associated protein 2)
- CUL7 (cullin 7)
- DAPK3 (death associated protein kinase 3)
- DAXX (death domain associated protein)
- DCTN3 (dynactin subunit 3)
- DIAPH2 (diaphanous related formin 2)
- ECT2 (epithelial cell transforming 2)
- ESPL1 (extra spindle pole bodies like 1, separase)
- FMN2 (formin 2)
- INCENP (inner centromere protein)
- IST1 (IST1 factor associated with ESCRT-III)
- JTB (jumping translocation breakpoint)
- KIF13A (kinesin family member 13A)
- KIF20A (kinesin family member 20A)
- KIF23 (kinesin family member 23)
- KIF4A (kinesin family member 4A)
- KIF4B (kinesin family member 4B)
- KLHL13 (kelch like family member 13)
- KLHL9 (kelch like family member 9)
- LZTS2 (leucine zipper tumor suppressor 2)
- MAP9 (microtubule associated protein 9)
- MITD1 (microtubule interacting and trafficking domain containing 1)
- MYH10 (myosin heavy chain 10)
- MYH9 (myosin heavy chain 9)
- NEK6 (NIMA related kinase 6)
- NEK7 (NIMA related kinase 7)
- NOX5 (NADPH oxidase 5)
- NUSAP1 (nucleolar and spindle associated protein 1)
- PIK3C3 (phosphatidylinositol 3-kinase catalytic subunit type 3)
- PLK1 (polo like kinase 1)
- PRC1 (protein regulator of cytokinesis 1)
- RAB11A (RAB11A, member RAS oncogene family)
- RAB11FIP3 (RAB11 family interacting protein 3)
- RAB11FIP4 (RAB11 family interacting protein 4)
- RAB35 (RAB35, member RAS oncogene family)
- RACGAP1 (Rac GTPase activating protein 1)
- RALA (RAS like proto-oncogene A)
- RALB (RAS like proto-oncogene B)
- RASA1 (RAS p21 protein activator 1)
- RHOB (ras homolog family member B)
- RHOC (ras homolog family member C)
- ROCK2 (Rho associated coiled-coil containing protein kinase 2)
- ROPN1B (rhophilin associated tail protein 1B)
- SEPTIN5 (septin 5)
- SEPTIN6 (septin 6)
- SEPTIN7 (septin 7)
- SNX18 (sorting nexin 18)
- SNX33 (sorting nexin 33)
- SNX9 (sorting nexin 9)
- SON (SON DNA and RNA binding protein)
- SPIRE1 (spire type actin nucleation factor 1)
- SPIRE2 (spire type actin nucleation factor 2)
- SPTBN1 (spectrin beta, non-erythrocytic 1)
- STAMBP (STAM binding protein)
- TTC19 (tetratricopeptide repeat domain 19)
- USP8 (ubiquitin specific peptidase 8)
- ZFYVE26 (zinc finger FYVE-type containing 26)

Link: http://amigo.geneontology.org/amigo/term/GO:0000910
